TLE4
Homo sapiens, Enrichr library BioPlex 2017

Set type: proteins that physically interact with the named protein or belong to its complex
Resource: http://bioplex.hms.harvard.edu/

Genes (15):
RIPPLY2, TLE3, VENTX, HLX, TBX20, ARMC8, ZMYND19, TLE5, CCDC183, RIPPLY1, TLE1, TNNI2, TLE2, CCT7, MKLN1
